Relations of Homo sapiens MARF1 in MSigDB transcription factor motif sets, through Pathway Commons

MARF1 has its expression controlled by POU2F1.